T peripheral helper(Tph) cell, Kidney
Homo sapiens, CellMarker 2.0

Papers: PD-1hiCXCR5- T peripheral helper cells promote B cell responses in lupus via MAF and IL-21. JCI insight 2019 (PMID 31536480)
Tissue: Kidney
Condition: normal

Marker genes (4):
- CCR2 (C-C motif chemokine receptor 2): experiment (PMID 31536480)
- CXCR3 (C-X-C motif chemokine receptor 3): experiment (PMID 31536480)
- PDCD1 (programmed cell death 1): reported as PD-1; experiment (PMID 31536480)
- CD4 (CD4 molecule): experiment (PMID 31536480)
